Transcription factor: KLF14 (KLF transcription factor 14)
Species: Homo sapiens
Database: TFLink, small- and large-scale evidence

Targets (224):
ACP2, ACSBG2, ADAM15, ADAP2, AGK, AJUBA, AKIRIN2, ALKBH3, ANAPC5, ANKRD24, ANKRD40, ANO8, ARHGAP1, ARHGEF12, ARID1A, ARRB1, ATP4A, ATP5MF, ATP5MF-PTCD1, AURKAIP1, B4GAT1, BANF1, BLOC1S1, BORCS8, BRD3OS,
BRF2, BRPF1, BRWD1, C17orf75, C1orf74, CASZ1, CATSPERG, CCDC57, CCNE1, CCNG2, CDK4, CDK5RAP3, CELF3, CNDP2, COLGALT1, COX11, CPSF1, CPT1C, DCPH1, DMAP1, DPY19L4, DRG2, EARS2, EDC4, EFNB3,
EGLN2, EIF1AD, EIF2D, EN2, ENPP3, ERLIN2, EXD3, EXOC3L4, FAAH, FAM131A, FBXO31, FBXW8, FCHO1, FRA10AC1, GABARAP, GCLC, GEMIN7, GFI1B, GFY, GNAL, GSTCD, GTPBP3, HAUS8, HAX1, HIVEP3,
HMG20B, HMGB1, HSPD1, HSPE1, HSPE1-MOB4, IBA57, INO80B, INO80B-WBP1, INO80C, INTS12, INTS14, ISLR2, ITGA7, JMJD4, JPT2, KBTBD4, KCNIP2, KCNJ4, KCNN1, KCTD13, KCTD5, KMT2D, LMX1B, LRP6, LRRC4B,
LZIC, MAP1LC3B, MAP2K2, MARCHF8, MARK4, MBTPS2, MED23, MEF2B, MEGF8, METTL9, MFSD12, MKRN2, MNT, MRPL4, MRPL44, MRPS15, MTMR9, MYLIP, MYO9B, NAT9, NBPF19, NCAM1, NCOA4, NDUFS3, NDUFS7,
NLE1, NMNAT1, NOP16, NOSIP, NOTCH2NLA, NOXA1, NR1H2, NR1H3, NSFL1C, NUP43, PAFAH2, PCIF1, PI4KA, PINK1, PISD, PKM, PLCH2, POLE, PRDM8, PRRG2, PRXL2B, PTCD1, PTOV1, PUF60, PXMP2,
RBM28, REXO4, RFXANK, RMND1, RPS7, RTEL1, RTEL1-TNFRSF6B, SACK1E, SCAND3, SEC13, SELENOH, SEMA6A, SH2D3C, SIRT6, SLC24A1, SLC38A12, SLC39A3, SLC8A2, SLX9, SMARCD2, SMG7, SMG8, SNAP29, SNAP47, SPOCD1,
SRSF10, STAT3, STMN3, STOML1, STX16, STX16-NPEPL1, STX18, STXBP4, SVOP, SYT7, TAGLN2, TBC1D13, TBC1D2B, TCF3, TEFM, TGFBR2, TJP3, TLE6, TLR5, TMEM242, TNPO3, TOP3B, TRDMT1, TRNAU1AP, TSC1,
TTBK2, TTC4, UBE2H, UBE2Q1, UBFD1, UCKL1, USP30, USPL1, VPS51, VPS9D1, WASHC2A, WDR11, XKR6, YIF1B, ZBTB37, ZCCHC2, ZER1, ZMPSTE24, ZNF205, ZNF276, ZNF391, ZNF408, ZNF581, ZNF839
